# LBD19 (AT2G45410) (part 3 of 3)

Organism: Arabidopsis thaliana
Source: AGRIS AtRegNet

DAP-seq targets, PMID 27203113, continued:
AT1G12150, EMB2773, BGAL12, AT5G27220, AT4G13800, CPK29, UMAMIT25, UTR6, AT5G52770, AT3G10680, PRK, AT5G13380, PRK6, ETT, FAB1A, AT4G17990, DPMS1, AT3G09000, ABIL3, AT5G47940, AT3G02760, AT2G33796, ABCA10, PEL1, ABCG26,
SCRL22, CPK24, AT5G15390, LCR49, RS2Z32, AT4G12750, AT3G12030, AT1G10050, RXF12, AT5G60530, PLDP1, AT5G60800, AT1G55790, AT2G40815, AT1G17030, AT4G33170, AT1G10865, HCA2, AT3G10035, AT5G42053, AT5G16120, SEC10, AT4G03200, AT2G31670, AT1G32690,
CSLC04, AT5G09580, HERK1, AT2G46200, Fes1B, AT1G80880, AT5G28150, PUB13, AT3G26530, PTL, LIS, AT2G04150, AT3G33055, AT4G32272, ACS5, ELO3, PREP1, AT1G25360, SPL8, RAD51D, AT1G75717, AT4G14300, AT1G18470, AT3G58430, AT1G17255,
PLP8, AT3G51330, ICL, AT2G03460, AT5G11720, AT4G01130, AT1G47813, AT1G27580, AT4G34170, AT1G28020, AT5G21910, NFXL2, AT3G54790, TPR4, AT1G73970, LOX3, AT3G58340, PP2AA3, MTO1, TLP9, AT3G60860, AT1G48870, AT3G61520, FLS2, COBL2,
AT1G56290, ANAC026, AT2G40990, AKR4C8, EMB3142, AT5G05960, BOP2, AT2G35490, NP2, A/N-InvD, EMB2423, AT3G06335, PIRL3, GRF9, NLM1, GRF12, AT5G02070, AT2G28410, AT4G14368, CHR42, AT3G57460, AT1G80400, IRT3, NOXY38, Phox2,
CDC48C, LRX3, SIP1, SIRANBP, NEDD1, LSU3, AT3G29156, AT2G43180, DJ1C, ATA20, FLA18, CID4, SNRK2.5, AT1G70790, AT3G51940, Tic22-III, AT1G27710, AT5G24100, SNX2b, AT3G01880, PLA-I{gamma}1, BMY2, AT1G77420, LOG4, AT5G55560,
YAO, AT3G53580, AT1G78810, GGP1, AT5G14900, XTH12, AT1G69900, AT1G46912, AT3G02010, AT4G26870, AT2G42080, URH1, AT1G65070, AT2G01008, AT3G42927, ESP4, AT5G66980, NAM, GUN4, AT2G47150, NRPB2, AT2G31018, LDL1, AT1G73980, MIOX5,
MIR156c, CTR1, PyrD, SERAT3;2, SFR6, AT2G41600, AT3G11590, AT1G11360, AT2G24750, AT2G42560, AT5G03980, AT3G46800, SGP1, AT1G17940, AT1G54450, AT1G79160, AT5G40700, AT5G64501, AT2G42340, ERD6, AT5G11550, FLA1, AT1G44224, CSLD1, AT5G23700,
AT2G27500, AT1G23280, AT1G59865, AT5G40920, ROPGEF11, AT3G52565, AT4G33180, AT2G10602, AT1G27410, AT3G45310, AT1G74360, AT4G29440, CYP72A7, AT5G37470, AT5G02950, AT5G67550, AT4G01975, AT1G27120, ECP63, AT1G78820, ROPGEF14, AT2G41330, LON3, DRT102, AT5G46100,
AT1G49580, AT5G05820, AT5G26760, AT1G69140, XTH8, AT1G36078, DREB19, ABCC4, AT5G07960, AT1G68030, AT5G65570, GATL2, AT3G16560, NST-K1, AT4G23520, AT3G23200, AT2G42270, AT4G03820, AT2G47660, AT5G65910, RS40, LRX2, AT1G19485, AT1G36530, ATMDAR2,
PnsB2, AT2G31520, AT1G15450, PMDH2, AT2G15730, AT4G00780, AT1G71950, ProT3, maMYB, RH8, CCS, AT1G52370, AT2G43260, AT5G58740, AT1G73630, AT5G45472, AT1G61660, AT2G19385, RTFL20, CSLC12, AT1G03365, AT5G18710, AT2G19650, Cpn60alpha2, GGPS2,
RLP57, 4CL3, AT3G25130, TIC21, AT1G35110, AT5G20050, AT1G19430, AT2G10605, FBL17, AT5G37145, AT5G18340, AT1G71460, EMB3012, AT3G12345, TEX1, AT1G77400, PPC2, ABCI7, AT5G40410, AT1G77095, CYP721A1, AT2G01818, EXO70H6, AT4G02000, AT3G03700,
WRKY42, AT4G32420, AGP31, GLX2-5, EMB2271, EDA1, STY8, AHP4, AT5G64600, AT2G17880, AT2G27480, AT3G60170, FMO GS-OX4, AT5G11420, SCAR4, AT4G36032, AT4G17900, AT1G59740, AT3G28790, CYP76C2, GONST5, RHS16, AT4G08820, AT1G78150, AT3G45638,
BLH4, HVA22K, ACP4, AT5G65480, UPS5, EXO70B2, AT2G48030, RTE1, AT1G74140, AT1G14890, SS3, AT1G70350, DEG15, AT4G17085, CHL-CPN10, AT5G07430, RDUF2, ACS, AT1G80870, AT1G63600, GA20OX2, MIR166g, CYP59, AT3G13227, PTAC3,
HR1, NRPA1, AT5G29380, AT5G27037, IAA20, AT2G28780, AT2G19280, AT4G14230, AT5G47540, AT2G01210, AT4G35731, GLX2-1, AT1G34110, CYP89A2, CYN, AT3G43826, TIR1, AT4G02120, AT3G60660, PFK6, HIS1-3, AT4G39690, AT5G06060, AT4G34975, AT2G03240,
PHYA, AT1G70620, FLA6, AT3G12870, TRM18, VHA-C3, AT2G44430, emb1129, PUB54, SIB1, XCP2, FAB1, ECA4, MIR447a, MYB116, AT2G42670, PARG2, AT4G12275, PE11, CSP41A, AT2G43800, AT3G01570, MAKR4, WIH3, AT4G25070,
PKT4, AT4G06557, AT1G05350, AT2G16460, AT3G44704, ABCB12, AT1G12423, AT1G33220, AT4G19880, AT1G60990, AT5G66330, AT5G50915, CLE27, AT5G62560, HUB1, AT3G02060, AT4G09190, FAP3, AT1G77700, AT1G04000, AT3G26820, AT3G63380, CRF4, AT5G11850, MYB97,
CEL3, LECRKA4.1, AT3G12012, AT1G80530, AT1G71170, CYP94B2, GH9B17, CKL2, ECS1, AT1G75340, CNGC5, OFP6, ATMPK8, AT1G72550, AT2G43280, UNE16, AT1G79010, PRK5, PDE334, MCM8, LDA, AT2G18840, AT2G17525, TOM22-V, AT1G66620,
AT5G44150, AT5G38260, AT3G08960, AT2G01600, AT2G30320, TT5, AT5G09345, AT2G22180, J3, AT2G25650, AT1G04330, RHS12, PRA1.A3, CNGC9, AT1G28395, AT3G18930, PPDK, AT1G67865, AT3G44150, AT3G28855, SPL14, AT1G80245, APK4, AT2G04850, ABCI11,
ASE3, RAP, VHA-E2, AT5G41612, ACR5, RGLG1, GH9B18, HSI2, AT1G70570, AT2G47970, AT3G01720, UMAMIT29, MEE50, AT1G27420, AT2G37150, AT5G09700, UBP13, UBC20, CSLC6, YUC10, EMB2820, AT5G46660, AT1G32710, AT1G77200, MES13,
AT4G39420, AT4G27810, CPK33, UGT71C3, NIP7;1, AT4G38560, KCO6, CCR3, FER2, AT1G22540, AT5G01890, AT2G17930, AT5G03000, AT5G64730, ROP1, IWS1, AT5G51540, AT4G18920, AT1G35780, AT3G24040, MEE60, XPL1, AT2G43770, AT4G30620, AT5G21020,
AT1G68400, SGT, ATGP4, AT4G23540, GCL2, AT5G13770, PCB2, UMAMIT17, AT1G27040, AT1G72950, KCS7, AT3G14595, AT5G11480, AT2G35658, JAC1, AT5G49680, AT4G27400, AT5G37410, AT1G14250, AT3G18170, NTL8, AZG2, AT2G04170, AT4G27415, TMM,
RPA2, AT2G24950, AT3G45570, AT2G45610, SAMTL, AT3G13882, AT2G42950, MIR862, PHR1, PIRL2, MAPKKK17, hemf2, NAC2, AT1G06690, SAP5, AT1G31220, AT3G50640, AT4G37290, AT5G33240, AT1G64050, AT5G48560, SCRL26, MIR398c, ATG8G, AT4G03063,
PRS3, AT3G61100, RECA1, HLS1, LPP3, AT1G06750, AGL99, C/VIF1, AT1G06149, GPX4, AT5G18320, AT3G47890, AT3G26855, AT5G15340, EXO70C1, AT3G13070, LARP1b, AT1G18120, AT4G23740, PnsL3, AT5G51490, CYP81G1, BPG2, AT1G52720, SOBIR1,
ABCG20, AT1G19330, AT1G73860, AT3G59480, AT5G66675, AT4G15700, AT5G28773, ABCG25, AT3G21100, LTI78, MEA, ASP5, ATPC2, RIK, AT2G41800, AT5G47550, AT1G76400, AT3G07620, AAE15, PSRP3/2, DIN10, AT3G44940, AT3G07350, CAX2, AT5G64100,
CIPK12, AT1G69485, MKK2, AT2G37890, AT1G31750, AT5G05320, KIN10, BRXL4, AT3G04854, AT5G14650, AT1G64820, PMI1, CDKD1;1, AT5G13810, HB5, AT1G07030, AT2G17030, DER1, AT1G20030, AT2G28625, AT2G17055, AT1G54500, AT5G49140, AT2G46630, LYM3,
NIMIN1, PTAC9, AT1G17910, AT5G21070, AT5G11416, AT1G59970, AT1G63490, LAC2, AT3G50120, AT2G29590, AT4G38340, AT2G31580, AT2G22790, AT1G68845, AT3G05937, PP2-A12, NET1D, AT5G05900, AT1G50190, XTR6, AT4G20830, AT4G14420, AT2G03360, AT2G32850, AT1G61480,
AT3G28412, PAS2, AT2G22760, AT2G14843, AT1G01320, AT4G14250, AT1G49650, AT3G62010, AT5G14980, NP1, AT3G18760, AT1G01980, AT5G35475, TRN2, AT2G33250, AT5G63960, AT4G09940, AT5G59960, AT4G26310, MSP2, AT5G02280, EML1, AT3G06130, AT3G27520, AT4G30010,
CIP8, AT4G12640, AT1G34842, AT5G23575, GGT2, AT3G30733, UNE9, AT3G07150, GIK, GH9B8, SGP2, CAT7, AT1G23000, AT4G38670, MYB86, AT2G36720, AT3G58860, AT1G49640, AT5G47590, AT3G24150, AT5G39350, AT3G52860, AT3G26110, AT2G25730, PIF4,
EXPB5, AT2G12870, AT5G25360, NF-YC3, AT4G03230, VAB3, AT1G56390, AT5G62030, ERF4, AT1G51810, AT5G23950, AT2G19880, BAM3, AT5G65687, AT3G43095, AT2G36240, AT2G26455, AT1G07330, AT3G07080, MEE62, AT5G42250, AT4G11790, AT1G50659, AT3G02120, AT4G03020,
LBD22, RFC1, B70, AT2G24110, PREP2, AT4G36750, LOG8, AT5G41330, AT1G06440, AT1G72220, HEB2, ACA11, ALY3, RALFL27, AT3G63390, AT2G02730, AT4G15160, AT5G56975, AT5G37710, PFK5, AT5G05250, PnsB1, AT3G03270, AT3G09550, AT1G73430,
RGA1, AT5G02570, AT1G19600, AT3G02790, AT1G09460, EXPA14, VPS35C, AT1G15002, AT2G19780, AT4G06522, AT2G40233, RCK, NCS1, EARLI1, RAD50, FH6, PLA2-DELTA, CK1, PHR2, AT1G58248, NBP35, AT1G20570, AT1G48360, MPPalpha, CIPK9,
PAL3, AT2G36510, SUC1, MIR166a, AT2G17410, AT2G16860, AT1G42525, H2AXA, AT3G13275, VPS26A, AT5G17750, AT4G25020, TAF2, AT3G45160, AT1G04930, MKK9, AT3G41761, CHX24, ATR, AT3G08640, AT1G23074, AT1G53790, AT1G18280, AT3G07230, AT3G15140,
AT1G77830, AT4G05400, AT3G25430, AT4G10360, AT4G30020, AT1G32970, HCF136, UND, AT4G36210, LBD15, MSH2, AT2G33255, AT5G39630, AT4G28652, UBQ5, PRA1.B3, pBRP2, UTR5, ABCB24, SSP5, FUS5, AT3G43420, AT5G10900, AT1G17744, AT3G03456,
AT5G59670, AT2G34355, UGT85A7, MYBR1, AGL6, AT1G64430, FRS10, AT4G34280, ATL43, AT2G33815, ACA10, AT1G11070, PEX11C, AT2G40280, RP1, QUA1, AT4G23950, PAD1, AT5G24940, LAC16, AT3G15010, AT3G07120, GL2, GRP17, XTH20,
DFD, AT4G13505, AT4G19400, AT4G30740, AT3G52070, AT5G38386, SCRL21, RGL2, AT5G04080, SPPA, AT5G66052, AT1G23201, AT1G19900, NLA, AT3G57680, AT4G38640, AT1G35760, SUVH1, CYCA1;2, NCRK, RDUF1, AT3G03080, CYP716A1, AT4G00700, AT2G25169,
MYB59, IAA29, AT3G59160, AT3G53668, AT5G49530, TRFL5, AT1G27520, CKX2, AT2G28040, CMPG2, AT3G10760, GRP16, AT3G10350, AT4G24710, CNX7, TT2, AT5G23200, ACS6, AT4G32160, CAP1, AT2G44630, SNF7.1, LAS, AT2G34990, AT5G04347,
EXPA1, AT3G45390, LCR84, AT2G14860, AT5G04860, AT2G45630, PHT4;1, DUO3, LCR80, AT2G24255, NHL25, CHR5, UCNL, AT3G24080, AT3G27490, AT5G42220, IDH-VI, DIN9, AT1G67510, AT1G18310, AT1G78230, EXL4, AT2G16730, AT5G40545, AT5G05880,
AT1G77730, AT2G35470, AT5G25422, AT1G03220, AT2G03565, COR15A, AT5G54090, AT5G60520, AT3G03770, CYP84A4, AT3G07300, CAC1, AT3G05510, CLT1, ASPGA1, AT2G04510, AT1G80580, AT4G02655, VPS9A, AT1G04457, AT2G44340, ZIP9, AT3G27997, AT4G14990, CDS2,
RMI1, AT5G61350, AT4G09530, AT3G62590, AT1G76940, AT2G28400, LAF3, AT3G47610, ERF8, PRA1.B4, ARGOS, HDS, ATL5, PRXR1, HIPP21, UGT78D1, AGT2, AT1G30440, SHI, NHL12, AT2G23200, AT1G65342, AT3G44630, AT3G06780, AT1G18720,
AT1G22600, AT4G24780, DEAR3, RALFL25, AT5G50780, AT5G04020, AT3G17090, MYB3, AT5G51770, AT5G26080, NTRC, CRR22, AIR3, NFD5, MIF3, AT1G68380, AT3G24690, AT5G59732, LBD14, SNZ, AT1G21540, AT4G23820, AT5G46070, PSBX, emb1967,
AT2G16200, NPH4, HEN2, ATSAC1, MLO2, AT1G31710, AT1G27060, CYP702A8, AT2G17740, NAC050, CYCA2;3, AT3G20541, AT3G46875, EYA, AT2G05220, MMZ3, AT1G01310, AT4G16935, AT4G10030, AT3G10845, PGAZAT, AT3G23530, AT3G61020, RD19, FRUCT5,
ACS4, AT1G16290, PAA1, ATI2, AT5G35180, MEI1, AT5G57830, AT5G06165, TSM1, AT5G41835, AT1G50130, AT4G30500, AT3G27555, AAE7, PYL10, SEH, AT5G65320, EXPA13, UMAMIT30, AT4G05040, LHB1B1, DAD1, AT2G27775, AT5G65900, AT4G13690,
AT2G21340, AT3G46570, AT1G26160, AT5G07620, AT4G13760, FBH4, MPK6, AT5G03285, CCD1, AT3G14520, AT2G26450, AT1G62981, NUDT20, AT3G17120, BGAL11, AT5G39410, AT5G38096, GLY2, AT1G28140, AT2G29000, ECB2, AT2G17630, AT1G31163, CAX3, AT2G34040,
AT3G20300, AT5G44080, ETO1, AT5G63830, MAPKKK7, ATB2, AT1G14560, AT1G80440, PG1, PPa3, AT2G35540, AT2G11891, AT4G33930, AT3G06410, tny, AT1G24310, AT2G12083, RABH1d, TOR, AT3G27600, AT1G10580, NdhT, GC5, AT3G47910, EGL3,
AT3G15520, AT4G02090, HOL3, UBP16, AT3G07670, NAT12, AT1G20530, AT1G60370, AT5G15430, PLDALPHA3, GS1, AT3G43750, DI21, AT1G05150, IDL5, BSK8, AT1G61330, AT5G24500, AT1G62530, TTN8, AT3G58260, AT3G17580, AT3G07215, MAPKKK5, AT1G61667,
AT5G47390, AT2G47010, LBD4, AT5G57130, PNG1, AT2G24945, AT4G25890, RSH2, AT4G32970, AT3G19615, REV, AT1G75370, CRF8, AT4G07408, ROPGEF1, DGK5, AT1G68360, IQD27, AT5G40470, STR16, AT4G38010, AT5G21222, ASY3, AT5G61680, AT3G57100,
RBOHB, DWF4, NUDX26, NUP1, AT3G27090, DRP5A, AT4G00560, CAB3, iqd33, AT3G50650, RALFL6, AT1G51980, MS3, AT5G03810, AT3G06770, AT4G09930, PANK2, AT5G52410, AT3G18300, ABCC6, GPAT5, AT5G03010, AT5G50270, AT1G03070, CRK38,
AT5G43822, AK-HSDH II, STP2, PUP6, MYC2, PAM68, RR2, AT1G30130, AT3G52390, XTH21, AT5G53010, AT5G25475, AT1G73340, AT2G05160, OMT1, AT1G30730, AT5G40630, ABCC14, MGT9, FAF2, IAA13, AT1G72250, SCRL13, MYC3, ATRX,
AT2G01330, AT2G44130, PUM19, AT2G30380, PID, NHX2, AT1G61830, AT2G28690, ALB1, HPY2, AT1G15415, AT5G51610, FH3, RIBA3, GA2OX2, AT3G28420, AT3G32040, EXPA4, AT1G07850, SWN, BSK9, AT1G78640, P1R1, GulLO5, AT2G31730,
PMT6, AT2G19910, ANAC087, ENODL4, PSF2, AT1G17680, AT5G46990, TBL45, AT1G23170, AT1G28307, CYP706A7, ACS7, PLP1, GolS4, JAR1, SLAH3, AT3G61980, AT5G59170, TAF11b, PRE1, MBD4, AT2G21430, AT1G80980, AT4G12050, AT1G10390,
AT5G15670, AT1G77500, HXK3, AT2G47390, AT4G19645, AT1G04645, AT1G24040, AT5G64230, AT5G42620, AT5G65000, BAG2, AT2G32380, NIC3, AT59, SDH6, TPX2, AT4G02610, AT4G16748, AT1G29357, ARABIDILLO-1, AT5G59100, AT5G15040, GA20OX1, DEG10, FPS2,
AT5G33310, RPN5B, AT5G66420, AT1G73390, AT3G22560, ELF5A-1, AT2G34670, AT3G55160, CRF5, CHX21, AT1G28447, AT5G58610, PIN1, AT3G57200, emb2410, AT3G16120, AT5G04810, AT1G63980, AT5G37210, AT2G46380, NADK2, PAO1, AT4G09450, AT2G24650, TK1b,
AT1G12805, AT3G13898, PI, AT1G74370, AT5G64090, RPT4A, AT4G05500, IPT8, RPS9, AT5G09570, CYP705A21, AIR12, PTAC5, SAUR21, AT2G42660, MYA1, AT5G25550, IDD1, AT4G02055, RLP52, SAMC1, DRB3, AT5G19175, RL2, AT4G22360,
LAC5, AT1G16170, AT5G62290, AT5G53570, AT4G12580, AT2G34740, AT1G66850, AT1G01240, AT1G61300, AT2G48000, AT1G54860, AT2G42330, AT1G20500, AT5G54630, GLIP5, FIP1, AT5G56980, HAT1, AT4G15980, AT5G48830, AT3G13062, AT5G05945, AT5G39471, PAL4, AT3G49340,
SCL21, YAK1, UGT72E3, AT3G60910, AT3G16800, AT5G51500, IDH-III, AT5G36240, AT4G27852, AT3G61160, AT1G74940, AT4G03090, SHT, AT3G11640, AT2G07070, AT1G34044, AT1G72020, WOL, PRN, AT3G42110, GRF2, NAC003, SDG2, CAM2, AT2G25120,
AT2G32520, AT4G16810, Mfl1, AT2G34930, EXPA17, AT5G28160, GAMMA-TIP, AT3G48390, AT4G08330, GAPA, AT1G19240, POK1, AT4G39756, AT3G06570, AT4G15955, AT1G80030, AT5G38700, AT1G50380, RABA1i, AT2G15300, DET2, AT4G33945, AT2G25590, AT1G80020, RIP1,
AT5G14510, AXR3, AT5G26180, LSP1, AT4G03030, AT2G20362, AT4G32590, AT2G19790, COL3, MBP2, AT3G46700, AT1G79630, AT4G09920, AT3G52500, RAP2.4, AT5G35205, PUB26, AT3G15260, AT5G08720, AT3G48515, AT1G05894, SYN3, ALPHA DOX2, CYCD4;2, AT1G28720,
AT5G23250, AT3G54100, AT2G47880, DEX1, ARL1, AT1G36570, AT3G56290, AT1G50140, AT5G52050, AT5G03490, RTM3, AT3G11290, AT5G06125, AT4G07600, PGDH, AT1G75090, AT2G24310, AT2G42910, EMB1270, AT2G33300, BAT1, AT3G48425, NADP-ME4, AT4G20480, GDH1,
AT5G60370, AT2G47560, CB5-E, AT3G19870, AT2G28770, AT4G34550, MSR2, AT4G33400, AT2G33420, YUC7, AT2G46620, AT1G22490, VAR3, JAZ6, EMB3101, AAT, MKK3, ALDH3H1, MAKR1, PAP2, AT2G31920, PHS1, AT1G10020, AT4G39040, AT5G57070,
AT5G38400, AT2G44995, TOE3, AT3G57785, SNAP30, MAP65-7, ZF14, AT4G04760, AT4G28080, ERF5, PLA-I{beta]2, AT1G14600, CYP705A5, AT4G03100, AT2G42990, AT1G75290, AT2G03810, YCF37, AT3G50390, AT1G79540, MYB93, PUM7, MGE1, AT1G30640, AT5G09510,
AT1G49490, AT4G29890, YSL6, AT5G47445, ABCG8, HSP60, AT1G68872, WRKY18, AT3G55940, AT3G07500, PHT4;5, IDD14, AT1G15430, AT4G32265, AT4G30320, ARC6, AT5G25500, KOB1, LBD42, AT1G73530, AT1G45165, MCM5, SCE1, RGL1, GTR1,
AT1G74330, YUC1, AT5G15120, AT2G27950, AT1G04555, SCRL27, AT5G67430, AT3G27220, TAF12, AT5G47490, AT2G33160, Cand7, PSL4, AT1G79660, AAP5, FBA7, AT5G17070, APO1, ATCTH, AT2G03410, JP630, AT4G05497, NIA1, ABF4, AT1G42470,
AT1G68200, AT5G28780, AT1G18335, FEY, PMSR1, AT2G29510, AT1G45160, AT1G77405, PP2C5, AT5G66480, NUA, AT4G21310, ATG8E, AT4G00040, CYP705A9, AT2G25380, AT4G14900, AT1G35420, HDG9, VHA-A, PHT4;3, PDE331, AT5G59490, AT4G38080, HB-1,
CPN60A, CYP72C1, sks8, PPD1, AT1G02965, AT2G13950, AT1G29020, RALFL18, AT5G55620, CER1, FAB1D, AT1G19930, RRS1, AT5G51300, AT1G59850, ICDH, AT5G56452, SUS6, AT5G48370, STP9, EDA21, CPK2, AT5G62570, AT2G44600, AT3G02400,
RBCS1A, AT3G26240, AT4G22730, AT1G14220, AT2G38420, ATTPPA, AT5G21950, AT1G70518, AT3G32980, TPPG, PRF3, AT4G36052, MGT1, AT5G16410, IPT3, AT5G25580, AT2G05050, AT4G32270, SDG21, AT5G48780, AT1G78020, UPL1, MRH1, AT1G79520, TTA2,
TDP1, XI-I, LAC14, AT3G04930, AT1G69510, CSLG2, AT1G74240, AT5G39430, AT4G28440, CYCD3;1, PSBO1, AT3G14067, HTA6, AT4G32460, AT4G14920, MT2B, WNK3, AT5G23340, AT3G23960, AT5G64572, AT1G20400, COL5, AT3G44264, AT3G55820, TCP4,
AT5G15700, TOC64-V, GID1B, AIL5, HB-12, HTH, DGD1, AT5G61720, GSTL2, AT3G47840, AT4G06700, MEMB11, AT3G60370, MKK7, AT5G40150, DOG1, NAGS1, ADT6, AT1G32920, AT5G02740, AT5G28700, CHR4, BNQ2, ISA3, AT5G61470,
MAB1, AT1G35190, AT1G23150, AT1G70080, AT3G16990, AT4G22820, PYL5, AT3G26115, AT2G20410, CLE40, AT1G76530, AT4G30000, AT1G77765, AT1G75490, AT3G12590, AT5G65650, AT5G62130, HB24, AT3G23170, AT1G53233, AT4G30630, AT1G50750, BIA1, TRM14, AT1G73090,
AT2G45540, AT-HSFA5, AT5G28010, AT1G73020, AT5G42110, AT2G18100, AT4G37700, AT3G09890, AT2G27580, BTR1L, GAE1, AT5G08560, AT4G29250, AT-HF, AT5G05220, AT3G59290, AT2G32910, AT4G39745, SBT4.13, SMO2-1, AT2G25530, CYP702A6, BGLU1, SR34a, ATL8,
NAC049, CYTC6A, AT3G13672, AT1G12670, AT1G57860, PBS3, HSL1, AT2G20690, FLA8, AAO2, PAB1, AT2G19440, BT5, AT1G23100, XPO1B, AT1G18360, ZAC, AT5G39533, AT2G24880, DPB2, AT5G52980, RAPTOR1, AT2G44390, AT5G21280, AT2G34357,
AT3G59460, AT3G13840, GLP5, ATBCAT-5, DHS, AT5G14430, TMT3, AT4G16790, STP14, AT1G51650, AT1G66534, PME3, SAG20, AT4G09690, AT1G32740, AT1G15800, ABCE2, CYP71B6, AT1G72170, FRS12, AT4G19452, HMA4, AT1G22190, AT3G25700, PRP40C,
AT1G02540, AT1G20760, sks13, AT4G36010, AT1G60770, rps15ae, AT1G13780, AT4G19070, OFP8, TTL, AT5G17900, AT1G62770, AT5G60250, AT3G50755, UBC11, AT1G74400, PLP4, AT1G80810, AT5G45740, PME38, AT3G17410, AT2G33180, AT5G47980, AT1G10095, ATR2,
AT5G35375, AT4G12240, AT5G59850, AT2G32785, AT1G31093, LARP1c, AT1G01225, AT5G12040, AT4G33670, AT1G14345, AT2G42230, AT5G49170, GolS2, AT1G23110, AT1G79950, AT4G22110, AT3G56460, AT1G51910, E1 ALPHA, AT5G51970, AGT, AT4G16640, ACS1, AT5G59070, AT5G19090,
MEE26, AT2G31585, AT5G44417, BEL1, AT2G41890, AT2G45530, AT1G64700, CHX3, PP7, AT3G43580, AT5G39000, CAB1, TRM26, AT1G12244, AT2G22660, HKL3, AT1G19680, AT5G25950, AT4G03420, AT2G39100, WRKY17, PP2-A9, AT2G21380, MAPKKK14, AT1G21651,
AT5G15010, XBAT31, AT1G27880, XPO1A, DPA4, AT5G14020, AT3G59930, AT1G56150, AT1G55200, AT5G56310, RAT5, AT1G78830, AT4G09150, ATL4, AT5G43770, AT1G80040, AT1G49060, AT2G42900, AT5G22690, PUP1, ATCS, FEZ, AT3G61035, AT3G45560, PUCHI,
ABC4, AT4G08210, scpl25, AT4G22066, ATN, AT3G15430, AT5G37330, AT1G52343, LRP1, AT2G25920, AT5G55050, AT5G15550, NEK2, bZIP4, SCAR2, RALF23, ARR4, AT2G41960, LIP1, PAT2, AT3G05160, AT2G20560, AT1G74770, ANL2, emb1027,
AT5G05710, AT2G24580, CID12, BAG7, AT3G04350, MCM3, AT5G41130, PDF2, AT5G10040, AT3G18570, SULTR1;1, D2HGDH, AT3G12190, AT5G66520, AT5G04520, AT4G12423, AT5G02930, AT4G02900, AT5G11460, AT4G22320, AT4G29450, AT1G67750, BS14A, CUL4, AT2G43865,
AT5G09390, AT5G55680, AT1G22882, CYP705A24, LAC7, scpl42, AT5G01590, YY1, AT2G29670, AT3G52730, AT2G40700, AT1G11560, THO1, CHR18, SYP52, AT5G41550, GSL1, AT3G52105, AT5G22480, AT3G03570, AT2G22730, AT2G23060, AT4G25672, TIP1, AT3G59850,
AT3G29140, CYP96A9, EDR1, CPUORF7, AT1G12230, SDG14, APL4, IRX14-L, AT4G11990, AT1G55530, AT1G75800, AT1G02080, AT1G42570, AT1G16489, AT5G48570, NAC089, AT5G03545, UBP1A, UMAMIT34, AT5G61280, AT1G75900, AT4G33140, AT2G01070, AT1G35995, APG2,
AT3G01590, MYB70, DIC3, IPK1, GLR5, AT5G25440, AT1G02391, ATPQ, TCP15, NDL2, NUDX23, AT1G09620, CAN, TOC120, SERAT1;1, AT1G18760, AT2G33550, CLH1, AT5G06350, SSP4, AT4G10500, AT2G44530, FIS1B, TOC1, sks14,
AT1G06320, OPT9, EIN4, PSAF, AT1G66920, AT1G41790, AT2G48080, ATAUX2-11, PAP13, VTE1, AT3G42850, ORA47, PDC2, AT4G11985, TUB9, CYP81D6, AT5G20940, AT1G47900, AT5G21970, AO4, AT3G06545, MGP4, Fes1A, PIN3, AT3G17290,
AGL30, AT4G30260, AT4G16141, SCRL23, CSTF77, MRD1, ALDH22A1, BRL3, AT1G50020, AT3G30838, HMA5, SE, DIM1A, AT5G65290, AT5G64270, MAP70-4, AT5G14480, EBF1, HAP2, AT1G15825, AT1G56180, AT5G13920, AT5G56880, AT5G14560, AT2G30350,
OWL1, AT4G22960, TBL2, AT5G24260, CDKD1;3, ALMT1, AT2G02870, TPR14, AT3G09980, DOF2.4, CSLD6, LAC10, RHA1B, AT4G04925, BAM5, AT5G08520, AT4G34310, AT3G44755, AAP1, SEOa, AT3G60380, CP33, AT5G57460, OSM34, AT2G19120,
AT1G80850, AT4G26960, AT2G16230, AT5G53720, FU, AT3G23310, AT1G12310, AT3G56280, AT3G09250, AT3G24030, AT5G44286, AT2G12646, AT3G12940, UPP, AT1G28760, AT4G05380, RBK2, AT5G52480, SUVR4, LCR35, AT3G02370, AT5G26740, AT3G11100, AT1G74450, AT2G36300,
ARO4, AT5G48360, DAYSLEEPER, AT4G17800, CYP708A3, FH19, FBA2, AT1G80380, CRR2, CYP710A1, SAC3B, SS1, AT1G50510, HAM1, AT1G06640, AT5G62650, AT1G14330, AT3G43291, AT5G47530, AT4G34220, SSL2, AT4G12130, AT1G28510, EXGT-A3, VTC4,
AT4G38552, AT1G63850, AT3G10810, FUS6, AT5G41950, AT4G16830, AT3G21120, CLL2, AT5G19030, TIM23-1, OCT4, PIMT1, TCH2, ARP5, AT1G27285, NAC080, KCS9, AT3G26730, EIF3K, AT3G54740, ATCHX13, AT2G34060, AT3G29635, AT4G10490, AT3G30380,
BG5, PRA1.H, TPR15, CER9, AT1G10690, HY2, REF4, SKU5, AT2G04395, AT5G52530, AT1G02060, AT4G21110, NADP-ME2, AT5G16240, PDLP3, AT3G12840, TBL5, iqd21, AT1G74800, CHI, NUDT21, LPAT4, MEE45, TES, AT4G02250,
UGT71C4, CHX16, AT3G28830, AT5G59530, AT1G76620, DRT100, SGR9, OFP13, AT4G24420, GILP, AT3G19850, AT4G27270, AT1G77840, AT1G16790, AT1G17130, IAA14, AT3G16750, XLG1, AT1G70949, CCR2, MEE23, AT5G01380, UP6, OFP10, AT5G65530,
AT2G11890, IMD2, AT1G18770, AT1G50660, UMAMIT2, AT4G24160, delta-ADR, AT5G08690, BLH3, AT3G31390, AT1G16025, AT1G67410, MYB64, AT3G07930, SAT32, SLP2, MUM4, HIR2, CCC1, AT5G19095, YDA, STP6, AT1G35560, ITPK4, AT5G04235,
AT3G18560, AT4G39955, AT1G63220, AT4G29310, ACT12, AT5G04050, AT3G57010, AT3G29180, ARF14, AT1G80000, AT5G08300, AT5G50760, HUB2, EXPA2, AT3G33172, AT4G25390, CHR8
